# MTX3

Organism: Homo sapiens
Source: miEAA, NPInter mature

microRNAs (19):
hsa-miR-593-3p, hsa-miR-493-3p, hsa-miR-4314, hsa-miR-526b-3p, hsa-miR-496, hsa-miR-643, hsa-miR-1179, hsa-miR-361-3p, hsa-miR-497-3p, hsa-miR-144-3p, hsa-miR-590-3p, hsa-miR-101-3p, hsa-miR-548u, hsa-miR-146a-3p, hsa-miR-30b-3p, hsa-miR-124-3p, hsa-miR-641, hsa-miR-568, hsa-miR-589-3p
